Organism: Homo sapiens
Source: DGIdb

Targets (5):
- DDIT3 (DNA damage inducible transcript 3): NCI
- BDNF (brain derived neurotrophic factor): NCI
- PTH (parathyroid hormone): NCI
- PLAU (plasminogen activator, urokinase): NCI
- PTPRC (protein tyrosine phosphatase receptor type C): NCI

Compound: PROTEIN KINASE INHIBITOR
